# monoatomic anion:sodium symporter activity

Organism: Homo sapiens
Source: Gene Ontology annotations
Aspect: molecular function
Evidence codes: IDA direct assay; IEA electronic annotation

Enables the transfer of a solute or solutes from one side of a membrane to the other according to the reaction: monoatomic anion(out) + Na+(out) = monoatomic anion(in) + Na+(in).

Genes annotated directly (2):
- SLC13A1 (solute carrier family 13 member 1): enables, IEA
- SLC5A5 (solute carrier family 5 member 5): enables, IDA PMID:12488351

Further genes annotated to more specific terms (15):
SLC12A1, SLC12A2, SLC12A3, SLC18A1, SLC18A2, SLC22A1, SLC6A1, SLC6A11, SLC6A12, SLC6A13, SLC6A2, SLC6A3, SLC6A4, SLC6A6, SLC6A8

Identifier: GO:0015373
Parent terms: is a monoatomic anion:monoatomic cation symporter activity; is a solute:sodium symporter activity
Child terms with annotated genes: sodium:iodide symporter activity (1); sodium:chloride symporter activity (15)
